microRNA set: GO0030121 ap 1 adaptor complex
Species: Homo sapiens
Database: miEAA, miRWalk GO mature

microRNAs (10):
- hsa-miR-1-3p
- hsa-miR-1180-3p
- hsa-miR-124-3p
- hsa-miR-181a-5p
- hsa-miR-204-5p
- hsa-miR-21-5p
- hsa-miR-374b-5p
- hsa-miR-615-3p
- hsa-miR-9-5p
- hsa-miR-92a-3p
